Gene list: TT2609C02
Species: Homo sapiens
Database: Harmonizome dataset CCLE Cell Line Gene CNV Profiles
Description: cell line derived from thyroid (Cancer Cell Line Encyclopedia)
Set type: cell line
Association: gene-cell line associations by copy number variation of gene across cell lines
Measurement: copy number variation by microarray

High copy number (24):
LARP4B, WASHC2A, ARL15, WIF1, SPATA31A6, SIRPB1, CNTNAP3B, ESRRG, MIR3665, ACOD1, BTF3P11, SCEL, LINC00446, FBXL3, CLN5, KCTD12, SLAIN1, LINC00331, POU4F1, PTPRN2, MYCBP2-AS1, MYCBP2, OBI1, EDNRB

Low copy number (411):
DNAH3, STPG1, WDR3, RAI14, ITGA4, CERKL, LARGE-AS1, EDAR, ANKRD36B, SREK1, OR4N4, IL20RB, VBP1, CCDC85A, AGMO, FAM169BP, MIR4714, HUNK, NOS1AP, KANK4, OR4M2, OR4F15, OR4F6, OR4F13P, ERCC4,
MIR365A, MIR193B, BFAR, LARGE1, PLA2G10, MRTFB, MIR106B, MIR93, MIR25, ATF7IP2, HAPSTR1, BCAR4, RSL1D1, MIR4718, CRYM, LDAF1, ZP2, ANKS4B, ABCA15P, NUBP1, TVP23A, DEXI, TMEM37, PTPN4, CFAP221,
TMEM177, TMEM185B, EMP2, DBI, TNFRSF17, ZC3H7A, GSPT1, POLR1B, CHCHD5, TTL, IL37, SLC20A1, FLJ42351, CKAP2L, IL1B, IL1A, LITAF, PARN, EN1, TMEM114, METTL22, DYNC2H1, TMEM186, MCM7, LINC01101,
INHBB, PRM2, PRM3, PRM1, SOCS1, TNP2, C2orf76, IGF1R, ACTR3, LOC100499194, MIR4782, RGPD8, ZC3H6, ZC3H8, IL36G, PAX8-AS1, PAX8, IL36A, IL36B, FOXD4L1, IL36RN, C1QL2, ATG7, TFCP2L1, TSN,
MROH5, TMEM87B, MERTK, ANAPC1, DPP10-AS1, DDX18, CCDC93, INSIG2, EPB41L5, CIITA, RMI2, SCTR, RALB, TEKT5, IL38, LOC727924, ASAP2, LINC01191, SLC35F5, PSD4, RABL2A, PDILT, MIR3180-4, NIFK, LYRM1,
CPPED1, CLEC16A, UMOD, CLEC19A, TMC7, COQ7, ITPRIPL2, VPS35L, GDE1, CCP110, TMC5, TXNDC11, RRN3, IMPA2, MLST8, PGP, DNASE1L2, ECI1, E4F1, MIR940, BRICD5, MIR3180-5, RNPS1, MIR4717, MIR3677,
RAB26, MIR4516, SNORD60, PMM2, USP7, LOC652276, FLJ42627, BUB1, ZNG1B, RNU4ATAC, TENM3, DCUN1D3, LOC81691, ERI2, ACSM3, THUMPD1, SNORA78, SNORA10, SNHG9, SNORA64, RPS2, NPW, SYNGR3, ZNF598, RNF151,
NDUFB10, RPL3L, MSRB1, ABCC6P2, FBLN7, MIR484, ARL6IP1, GP2, SYT17, MARCO, SMG1, MPV17L, SNN, CASKIN1, TRAF7, ABCA3, PKD1, MIR1225, MIR3178, NTN3, CEMP1, TBC1D24, TEDC2, ATP6V0C, AMDHD2,
CCNF, ABCA17P, ERVK13-1, KCTD5, PDPK1, NTHL1, NHERF2, MEIOB, FAHD1, ACSM1, KNOP1, GFER, HS3ST6, MIR3177, TBL3, NOXO1, MARF1, RPS15A, DDX11L2, DNAJA3, TSC2, PRSS27, SRRM2-AS1, ACSM5, CLASP1,
HAGH, LINC00254, NUBP2, SPSB3, IGFALS, GPRC5B, JPT2, ABAT, EYA1, CEP20, VASN, HMOX2, FAM138B, DNAAF8, SEPTIN12, SMIM22, ZNF500, NMRAL1, UBN1, PRSS21, PRSS30P, SRRM2, ELOB, PRSS33, ZG16B,
PRSS41, FLYWCH2, PRSS22, ACSM2A, STEAP3, NAGPA-AS1, NAGPA, C16orf89, WT1, CORO7, C16orf96, CDIP1, NUDT16L1, ROGDI, ANKS3, HCFC1R1, CLDN9, TNFRSF12A, CLDN6, MMP25, THOC6, BICDL2, LOC100128770, KREMEN2, GREP1,
FLYWCH1, PAQR4, PKMYT1, PAM16, GLIS2, GRM8, ZSCAN10, EEF2KMT, ALG1, TSR3, GNPTG, CCDC154, UNKL, UQCC4, BAIAP3, MRPS34, NME3, EME2, NIFK-AS1, SEC14L5, ACSM2B, SOX8, RAB3C, MGRN1, CORO7-PAM16,
UBALD1, WASH2P, IL32, LOC100507501, TFAP4, C1QTNF8, CLCN7, UBE2I, TMEM204, LMF1, FBXL16, ANTKMT, CIAO3, CCDC78, HAGHL, METRN, WT1-AS, ZNF205, ZNF205-AS1, ZNF213, NTAN1, MYO16, SSTR5-AS1, SSTR5, ZNF200,
OR1F1, OR1F2P, ZNF263, LINC00921, ZNF75A, TIGD7, CRAMP1, MAPK8IP3, IQCK, PRR25, GNG13, WDR24, METTL26, MCRIP2, WFIKKN1, GUCY2GP, ZNF737, GRIN2A, MIR4435-2HG, GLYR1, CARHSP1, MEFV, MTRNR2L4, ZNF174, ZSCAN32,
OR2C1, IFT38, C16orf90, BMERB1, TPSB2, TPSAB1, PTX4, PPL, RHBDL1, JMJD8, STUB1, MUC20, SLX4, NLRC3, ZNF597, NAA60, TPSD1, UQCRHL, MIR662, WDR90, RHOT2, SRL, BCL2L11, ADCY9, DECR2,
NHLRC4, PIGQ, GLI2, TELO2, CHTF18, MSLN, APOD, DDI2, SLC25A34, FBLIM1, PLEKHM2, PRR35, IFT140, LINC00235, KIAA1656, RNF215, SEC14L2, CCDC157, MTFP1, AGMAT, MIR5587, NME4, PGAP6, LOC100134368, CHEK2P2,
MIR570, TMEM82, CAPN15, MIR3176, OSM, CASTOR1, LIF, SF3A1, TBC1D10A, DNAJC16, MORC2-AS1
